Organism: Arabidopsis thaliana
Source: Gene Ontology annotations
Aspect: molecular function
Evidence codes: IEA electronic annotation; IGI genetic interaction; IMP mutant phenotype

Genes annotated directly (1):
- IMPL2 (inositol monophosphatase family protein): enables, IGI PMID:19339506; IMP PMID:20023146; IEA

GO term: histidinol-phosphatase activity
Catalysis of the reaction: L-histidinol phosphate + H2O = L-histidinol + phosphate.
Identifier: GO:0004401
Parent terms: is a phosphatase activity
